Organism: Homo sapiens
Source: Enrichr library Rummagene signatures
Set type: gene sets mined from supplementary tables of open-access papers
Resource: https://rummagene.com/

Labelled down (10):
SEMA6A, CENPN, NSMCE4A, SGO1, TTC27, COQ8A, COL5A1, AUH, TWIST1, SLC7A3

Gene set: PMC3145766-pone.0022856.s007.xlsx-Down-reg-overrep-bp-BINGO-Unnamed 70
Study: PMC3145766
